Organism: Xenopus laevis
Source: Alliance of Genome Resources disease annotations
Evidence codes: IEA electronic annotation

Associated genes (2):
- cfi.L: implicated via orthology, IEA based on CFI (Hsa)
- cfi.S: implicated via orthology, IEA based on CFI (Hsa)

Disease: complement factor I deficiency
A complement deficiency that is characterized by recurrent pyogenic bacterial infections that is the result of complement component 3 deficiency.
Identifier: DOID:0050419
Synonyms: C3G2; C3 glomerulopathy 2; C3 inactivator deficiency; CFID; complement component 3 inactivator deficiency
Parent terms: is a complement deficiency
